# Subthalamic nucleus

Organism: Mus musculus
Source: Enrichr library Allen Brain Atlas
Set type: genes expressed above or below the brain average in a brain structure
Resource: http://www.brain-map.org/

Up-regulated or higher (301):
Adamts5, Jarid2, Dph2, Ntsr1, Abcc10, Gadd45b, Cbfb, Cenpl, Itpripl1, Slc6a3, Pigw, Tmbim6, Ccr5, Cldnd2, Gpld1, Cd200r1, Drd3, Ighmbp2, Apln, Aspn, Dsg4, Mrrf, Pmch, Tfap2e, Il33,
Tor1b, Lsamp, Igf2, Cnr2, Sebox, Pax6, Ptpn7, Rgs20, Aspa, Myl6b, Sema4d, Txk, Samd4, Smc1b, Isl1, Cep192, Wnt3a, Ephb1, Pnpla7, Rasgrp4, Nudt1, Zfhx4, Tbxas1, Tiprl, Abra,
Opn1sw, Pirt, P2rx1, Casq1, Mvk, St6galnac1, Fkbp3, C1ORF53, Aldh1l1, Rbm8a, Tmem213, Ddc, Spats1, Gdf3, Asprv1, C11ORF52, Pqbp1, Plek, Entpd8, Tspan2, Gigyf2, Gsn, Cftr, Ythdf3, Hoxb8,
Med7, Glipr2, SERPINB1, Tdrd9, Rab7b, Adad2, Mos, Cdh23, S100a3, Pip, Emx1, Ube3d, Hcrt, Ildr1, Pafah2, Aldh1a1, Gcgr, Rabgap1l, Vmo1, Hepacam, Hycc1, Chst3, Or52i2, Sox21, Gast,
Ddah1, Cd5, Tacc3, Habp2, Plec, Magt1, Col24a1, Shisa4, Hsdl1, Scamp2, Slc22a15, Rfc3, Grk1, C2cd3, Spns3, Arhgap24, Sp1, Fpr2, Gpr84, UGT1A4, E2f2, Sack1g, Sox18, Bmper, Ppp2r3a,
Lmbr1, Wdr86, Tsks, Ctps1, Allc, Srfbp1, Col11a2, Rbbp6, Has2, Ntng2, Klhl1, Amtn, Cdc42ep2, Rbbp9, Acer3, Stag1, Igdcc4, Apobec2, Abcc2, Duox1, Pcdha1, Sox10, Bhlha15, Isca1, Ccdc7a,
Krt31, Slc15a2, DYNLT1, Adamts4, Riok2, Tyrp1, Dpagt1, C11ORF94, Gjc3, FAM205A, C17ORF85, Itgb6, Mov10l1, Prc1, Chaf1a, Ankrd34b, Or1l8, Hes6, Gtf3a, Mrpl44, Gtpbp10, Mrpl12, Rnf151, Nrap, Klhdc9,
Dclk1, Bach2, Hsf5, Lrrn4, Top1mt, Kras, Ecm1, Vsx1, Itgb3bp, Rragb, Gpc5, Nanos1, Pigt, Spats2l, Ptf1a, Clptm1l, Vash2, C6ORF15, Gabrp, Ddx39b, Garin1b, Bdkrb1, Slc25a32, Ezr, Rasl12,
Bhlhe23, Pcdh20, Tmc2, Retreg1, C6ORF120, Plekhh1, Agmat, Htr2c, Ywhaq, Styxl1, Or5a1, Lrat, Tmc5, Mobp, Rnase13, Cfap184, Sema5b, Dhrs13, Fhdc1, Vwde, Tsga10ip, Aicda, Arv1, Rnase9, Clic6,
Mab21l2, Srgap1, Abca9, Cd226, Tnrc6a, Sirt3, Armcx3, Ldoc1, Kcnj13, Zswim1, Opalin, Papss2, Gmnn, Jag1, Prelid3b, Hhipl1, Shd, Trhr, Lap3, Tnnt1, Cdk15, Chml, UQCRHL, Cbx5, Lrrtm4,
Or10v1, Pcdh11x, Zfp316, Rgs9bp, Cpa3, Pcdhb3, Ncaph, Bud23, Sftpd, Rrs1, Icam4, Bpifb3, Pitx2, Wfdc5, Csrp1, Adgre5, Aqp2, Kcnh6, Sema3d, Igf2bp3, Mef2a, Sema3f, Rhebl1, Prss46, Zfp618,
Gng2, Ret, Tes, Ccdc70, Plpp2, KIAA0355, Ccdc82, Cep290, Abca1, Ror1, Colec11, Cmc1, Oprd1, Nts, Gucy2c, C6ORF165, Eps8l1, Igsf10, Tmem181a, Csad, Topbp1, Asf1a, Ugdh, Fam151b, Mmp3,
Spire2

Down-regulated or lower (300):
Abcb4, Abcg8, Acmsd, Adam30, Adamtsl2, Agr3, Prg3, Akap7, Aldh1a3, Ankrd34c, Dao, Ap1ar, Apol8, Asb5, Ascc3, Aspm, Atg12, Atxn7l3b, Avpr2, B3galt1, B3gat3, B3gnt7, Bcl3, Bsnd, Bysl,
C11ORF86, C11ORF96, C12ORF42, C12ORF65, C12ORF66, C17ORF53, C17ORF89, C1QTNF9B, C20ORF173, C20ORF196, C22ORF23, C4ORF17, Casp2, Catsper1, Ccdc138, Ccdc18, Ccdc180, Ccdc27, Ccdc39, Ccdc90b, Ccdc97, Ccl11, Ccnj, Cd300lf, Cd300lg,
Cd46, Cd72, Cebpe, Cenph, Cenpn, Cep55, Cfi, Cimip2b, Cldn9, Clybl, Cnga4, Cnot8, Cnst, Col27a1, Col4a4, COMMD3-BMI1, Cox4i2, Crppa, Csgalnact1, Cspp1, Ctla4, Ctns, CYP2C18, Dand5, Ddx19a,
Dedd2, Dennd3, Dhrs9, Dlgap5, Dnase1l1, Dnttip2, Dpp3, Drc10, Drc11, Dscam, Dusp4, Dync2li1, Dzip3, Ehd2, Eid2b, Eif2ak1, Elf3, Eps8l3, Erg, Etfb, Exd1, Exoc5, Exosc4, Fam124a, Fam169a,
Fibcd1, Fmnl3, Foxd1, Foxf2, Foxn2, Fsip1, Fth1, Fut4, Fzd2, Galc, Garin5a, Gas2l1, Gatc, Gca, Gdf9, Gipc2, Gipr, Gml, Gnai3, Gns, Greb1l, Hacd1, Hebp2, Hipk3, Hoxc6,
Hoxc9, Ifit1, Ifne, Ift46, Igf2r, Il1rapl2, Il20, Ing2, Ing5, Intu, Itgb5, Katnal2, Kcp, Kctd21, Kdm2b, Kdm5c, Kdm6a, Kl, Klhl34, Klk7, Klrb1, Laptm4b, Lars2, Leo1, LOC102288414,
Lrfn3, Lrp2, Lrrc8d, Ltc4s, Ly6g5c, Map2k2, Map3k8, Mapk1ip1l, Marco, Mast4, Mc3r, Mefv, Meox1, Metap1, Mfsd11, Mfsd12, Mlf1, Mmp28, Mnt, Mpp7, Msl1, Mtpap, Mxd1, Myh9, Myl1,
Myo15a, Myod1, Myof, Myot, Ndufa7, Ndufaf2, Nfya, Nhlrc3, Notch4, Npvf, Nsd3, Nt5c1a, Nubp2, Nup153, Oit3, Olfm4, Or1d2, Osbpl1a, Otc, Pak1ip1, Pcdha2, Pcgf5, Pcyt1a, Pdia2, Pex11b,
Pfdn4, Pheta2, Phf7, Pigp, Pkd2l2, Plk5, Pnma5, Ppm1g, Ppy, Prkx, Prph2, Prpsap1, Ptk7, Qtgal, Qtrt1, Ralgapb, Ramp2, Rcor2, Recql5, Rhoc, Ripk3, Rnf144a, Rnf19b, Rnf222, Rnf41,
Rnf7, Ros1, Rrad, Rrp15, Rspo2, Rtn4ip1, Sall3, Scarb1, Sephs2, Serinc4, Sestd1, Setdb1, Sfrp1, Sgo1, Sit1, Slc16a9, Slc25a21, Slc25a47, Slc35d1, Slc38a12, Lat2, SLCO6A1, Smoc2, Smurf2, Snrnp35,
Socs3, Sox13, Sox5, Ss18, Stk32b, Suox, Syce3, Taf11, Taf9b, Tas2r138, Tbc1d8b, Tchhl1, Terf2, Tgif2lx1, Tlx2, Tmc1, Tmem121, Tmem160, Tmem209, Tmem74, Tmprss12, Tpbg, Trarg1, Trim10, Trim36,
Trpm5, Tsc22d1, Ttc38, Tubd1, Ube2e1, Ube2u, Umodl1, Vhl, Vps36, Wwp2, Xrra1, Ypel1, Zbtb49, Zcchc3, Zcwpw1, Zdhhc21, Zfp277, Zfp341, Zfp473, Zfp667, Zfp82, ZNF180, Znhit2, Zswim2, Zw10
